brain-derived neurotrophic factor receptor activity
Gallus gallus, Gene Ontology annotations

Combining with a brain-derived neurotrophic factor and transmitting the signal across the plasma membrane to initiate a change in cell activity.

Identifier: GO:0060175
Synonyms: BDNF-activated receptor activity; brain-derived neurotrophic factor-activated receptor activity
Parent terms: is a transmembrane receptor protein tyrosine kinase activity; is a neurotrophin receptor activity
Aspect: molecular function
Evidence codes: IBA biological aspect of ancestor; IEA electronic annotation; ISS sequence or structural similarity

Genes annotated directly (1):
- NTRK2 (neurotrophic receptor tyrosine kinase 2): enables, IBA; IEA; ISS
